# developmental and epileptic encephalopathy 111

Organism: Danio rerio
Source: Alliance of Genome Resources disease annotations
Evidence codes: IEA electronic annotation

A developmental and epileptic encephalopathy that is characterized by early-onset refractory seizures, global developmental delay, hypotonia, impaired gross motor development, impaired intellectual development, and absent speech and that has material basis in homozygous mutation in the DEPDC5 gene on chromosome 22q12.

Associated genes (1):
- depdc5 (DEP domain containing 5, GATOR1 subcomplex subunit): implicated via orthology, IEA based on DEPDC5 (Hsa)

Identifier: DOID:0051083
Synonyms: DEE111
Parent terms: is a autosomal recessive disease; is a developmental and epileptic encephalopathy
